Compound: verapamil
Species: Rattus norvegicus
Database: DrugCentral

Targets (9):
- Adra1a (adrenoceptor alpha 1A): pIC50 5.68; gpcr
- Adra1b (adrenoceptor alpha 1B): pKi 6.027; gpcr
- Cacna1c (calcium voltage-gated channel subunit alpha1 C): pIC50 7.41; ion channel
- Cacna1d (calcium voltage-gated channel subunit alpha1 D): pIC50 8.43; ion channel
- Cacna1s (calcium voltage-gated channel subunit alpha1 S): pKi 7.24; ion channel
- Htr1a (5-hydroxytryptamine receptor 1A): pIC50 5.52; gpcr
- Kcnc2 (potassium voltage-gated channel subfamily C member 2): blocker; pEC50 4.9; ion channel
- Pgrmc1 (progesterone receptor membrane component 1): pKi 5.76; membrane receptor
- Tspo (translocator protein): pIC50 8.85; membrane receptor
